positive regulation of skeletal muscle hypertrophy (GO:1904206)
Mus musculus, miEAA, GO Annotations indirect mature

microRNAs (5):
mmu-miR-15a-5p, mmu-miR-188-5p, mmu-miR-370-3p, mmu-miR-666-3p, mmu-miR-99b-5p
